Organism: Homo sapiens
Source: Probes & Drugs

Targets (4):
- F13A1 (coagulation factor XIII A chain): covalent; biochemical pActivity 6.14
- TGM1 (transglutaminase 1): biochemical pActivity 4.85
- TGM2 (transglutaminase 2): covalent; biochemical pActivity 6.28
- TGM3 (transglutaminase 3): covalent

Compound: PD139610
